microRNA: gga-miR-2129
Species: Gallus gallus
Database: miRDB v6.0
Method: targets predicted by MirTarget, scored from 50 to 100; a score above 80 is most likely real

Predicted targets, score 80 to 90 (68):
- AK4 (adenylate kinase 4)
- ARHGAP33 (Rho GTPase activating protein 33)
- ARID2 (AT-rich interaction domain 2)
- ASCL4 (achaete-scute family bHLH transcription factor 4)
- ATRX (ATRX, chromatin remodeler)
- CDYL2 (chromodomain Y-like 2)
- CENPE (centromere protein E)
- CETN2 (centrin 2)
- DAGLA (diacylglycerol lipase alpha)
- DGKQ (diacylglycerol kinase theta)
- E2F5 (E2F transcription factor 5)
- ELFN2 (extracellular leucine rich repeat and fibronectin type III domain containing 2)
- EXOC2 (exocyst complex component 2)
- FBXW11 (F-box and WD repeat domain containing 11)
- FEM1C (fem-1 homolog C)
- FGD4 (FYVE, RhoGEF and PH domain containing 4)
- FKBP1B (FK506 binding protein 1B)
- GOLGB1 (golgin B1)
- HECW2 (HECT, C2 and WW domain containing E3 ubiquitin protein ligase 2)
- HTR3AL (5-hydroxytryptamine receptor 3A like)
- JAC1 (Jun-activated cell transformation)
- JAG2 (jagged canonical Notch ligand 2)
- KIF3A (kinesin family member 3A)
- KIF5C (kinesin family member 5C)
- LARP4 (La ribonucleoprotein domain family member 4)
- LCOR (ligand dependent nuclear receptor corepressor)
- LIN28B (lin-28 homolog B)
- MLX (MAX dimerization protein MLX)
- MPPE1 (metallophosphoesterase 1)
- MPZL1 (myelin protein zero like 1)
- MTMR6 (myotubularin related protein 6)
- MYH11 (myosin, heavy chain 11, smooth muscle)
- NAA15 (N(alpha)-acetyltransferase 15, NatA auxiliary subunit)
- NAT10 (N-acetyltransferase 10)
- NAV2 (neuron navigator 2)
- NCOA3 (nuclear receptor coactivator 3)
- NKX6-2 (NK6 homeobox 2)
- NUB1 (negative regulator of ubiquitin like proteins 1)
- PHF2 (PHD finger protein 2)
- PIANP (PILR alpha associated neural protein)
- PLCXD3 (phosphatidylinositol specific phospholipase C X domain containing 3)
- PLXNA1 (plexin A1)
- PPP2R5D (protein phosphatase 2 regulatory subunit B'delta)
- RAB11AL (RAB11A like member RAS oncogene family)
- RAD18 (RAD18, E3 ubiquitin protein ligase)
- RBM23 (RNA binding motif protein 23)
- RC3H1 (ring finger and CCCH-type domains 1)
- RCAN3 (RCAN family member 3)
- RFLNB (refilin B)
- SHROOM2 (shroom family member 2)
- SHROOM3 (shroom family member 3)
- SLC25A42 (solute carrier family 25 member 42)
- SLC2A1 (solute carrier family 2 member 1)
- SLC30A10 (solute carrier family 30 member 10)
- SV2C (synaptic vesicle glycoprotein 2C)
- TAOK1 (TAO kinase 1)
- TECRL (trans-2,3-enoyl-CoA reductase like)
- UBE2W (ubiquitin conjugating enzyme E2 W (putative))
- UBR7 (ubiquitin protein ligase E3 component n-recognin 7 (putative))
- UCN3 (urocortin 3)
- USP45 (ubiquitin specific peptidase 45)
- VCAN (versican)
- VCF1 (VCP nuclear cofactor family member 1)
- VSNL1 (visinin like 1)
- ZDHHC12 (zinc finger DHHC-type containing 12)
- ZDHHC15 (zinc finger DHHC-type containing 15)
- ZFAND3 (zinc finger AN1-type containing 3)
- ZNF507 (zinc finger protein 507)

Predicted targets, score 90 to 100 (22):
- TP53INP2 (tumor protein p53 inducible nuclear protein 2)
- UBE2G2 (ubiquitin conjugating enzyme E2 G2)
- PAK1 (p21 (RAC1) activated kinase 1)
- IPO7 (importin 7)
- ST8SIA2 (ST8 alpha-N-acetyl-neuraminide alpha-2,8-sialyltransferase 2)
- DNAJC5 (DnaJ heat shock protein family (Hsp40) member C5)
- CPEB3 (cytoplasmic polyadenylation element binding protein 3)
- ITGA9 (integrin subunit alpha 9)
- RSPH10B (radial spoke head 10 homolog B)
- NUFIP2 (NUFIP2, FMR1 interacting protein 2)
- BDH1A (3-hydroxybutyrate dehydrogenase 1A)
- KBTBD2 (kelch repeat and BTB domain containing 2)
- SRSF5A (serine/arginine-rich splicing factor 5a)
- SCCPDH (saccharopine dehydrogenase (putative))
- TSKU (tsukushi, small leucine rich proteoglycan)
- MPPED1 (metallophosphoesterase domain containing 1)
- SNX1 (sorting nexin 1)
- NADK (NAD kinase)
- AMMECR1L (AMMECR1 like)
- SOGA1 (suppressor of glucose, autophagy associated 1)
- IGDCC3 (immunoglobulin superfamily DCC subclass member 3)
- TMEM161B (transmembrane protein 161B)

Transcript models since retired from RefSeq, score 80 or more (57):
XM_004935372 XM_004935725 XM_004937339 XM_004937551 XM_004937554 XM_004937722 XM_004937723 XM_004937725 XM_004937731 XM_004938021 XM_004938115 XM_004941167 XM_004941321 XM_004944220 XM_004947055 XM_004948746 XM_015279090 XM_015280585 XM_015282478 XM_015283577 XM_015283795 XM_015284174 XM_015284534 XM_015284949 XM_015285688
XM_015288333 XM_015288338 XM_015288343 XM_015288794 XM_015288799 XM_015288805 XM_015288813 XM_015288839 XM_015289489 XM_015290532 XM_015290534 XM_015290535 XM_015290536 XM_015290537 XM_015290538 XM_015290539 XM_015290540 XM_015290541 XM_015293232 XM_015293465 XM_015293802 XM_015295493 XM_015295496 XM_015296696 XM_015296697
XM_015296698 XM_015296699 XM_015296824 XM_015300124 XM_015300127 XM_414501 XM_424684
